# luteinization (GO:0001553)

Organism: Mus musculus
Source: miEAA, GO Annotations indirect mature

microRNAs (12):
mmu-miR-19a-3p, mmu-miR-223-3p, mmu-miR-362-5p, mmu-miR-30e-5p, mmu-miR-184-3p, mmu-miR-135a-2-3p, mmu-miR-219a-5p, mmu-miR-181a-5p, mmu-miR-340-5p, mmu-miR-764-3p, mmu-miR-31-5p, mmu-miR-7b-5p
